# rta

Organism: Homo sapiens
Source: Harmonizome dataset GeneRIF Biological Term Annotations
Set type: biological term
Association: gene-biological term associations from literature-supported statements describing functions of genes
Measurement: association by literature curation

Genes (33):
RPLP1, SLC4A1, RBPJ, TAF4, MIR498, TLE2, IRF3, RPLP2, ZNF426, SUMO1, MAP3K8, IL21, CDKN1B, RBL2, HEY1, SMARCA4, IL6, TLR3, MIR320D1, PIAS2, RANBP9, DNMT1, PARP1, JUN, MED12,
ATF7IP, POU2F1, RNF4, MYD88, TICAM1, E2F1, HMGB1, ESR1
